PC(20:4(8Z,11Z,14Z,17Z)/P-18:1(11Z))
Homo sapiens, Harmonizome dataset HMDB Metabolites of Enzymes

Link: http://www.hmdb.ca/metabolites/HMDB08490
Set type: metabolite
Association: protein-metabolite associations by manual literature curation
Measurement: association by literature curation

Genes (77):
- ABCB4 (ATP binding cassette subfamily B member 4)
- APOA5 (apolipoprotein A5)
- ARFGAP1 (ARF GTPase activating protein 1)
- ATP10A (ATPase phospholipid transporting 10A (putative))
- ATP10B (ATPase phospholipid transporting 10B (putative))
- ATP10D (ATPase phospholipid transporting 10D (putative))
- ATP11A (ATPase phospholipid transporting 11A)
- ATP11B (ATPase phospholipid transporting 11B (putative))
- ATP11C (ATPase phospholipid transporting 11C (ATP11C blood group))
- ATP8A1 (ATPase phospholipid transporting 8A1)
- ATP8A2 (ATPase phospholipid transporting 8A2)
- ATP8B1 (ATPase phospholipid transporting 8B1)
- ATP8B2 (ATPase phospholipid transporting 8B2)
- ATP8B3 (ATPase phospholipid transporting 8B3)
- ATP8B4 (ATPase phospholipid transporting 8B4 (putative))
- ATP9A (ATPase phospholipid transporting 9A)
- BDH1 (3-hydroxybutyrate dehydrogenase 1)
- CEPT1 (choline/ethanolamine phosphotransferase 1)
- CHKA (choline kinase alpha)
- CHPT1 (choline phosphotransferase 1)
- CLC (Charcot-Leyden crystal galectin)
- LCAT (lecithin-cholesterol acyltransferase)
- LPCAT1 (lysophosphatidylcholine acyltransferase 1)
- LPCAT2 (lysophosphatidylcholine acyltransferase 2)
- LPCAT3 (lysophosphatidylcholine acyltransferase 3)
- LRAT (lecithin retinol acyltransferase)
- LYPLA1 (lysophospholipase 1)
- LYPLA2 (lysophospholipase 2)
- MOGAT2 (monoacylglycerol O-acyltransferase 2)
- PCTP (phosphatidylcholine transfer protein)
- PCYT1A (phosphate cytidylyltransferase 1A, choline)
- PCYT1B (phosphate cytidylyltransferase 1B, choline)
- PEBP1 (phosphatidylethanolamine binding protein 1)
- PEBP4 (phosphatidylethanolamine binding protein 4)
- PEMT (phosphatidylethanolamine N-methyltransferase)
- PITPNA (phosphatidylinositol transfer protein alpha)
- PITPNB (phosphatidylinositol transfer protein beta)
- PITPNM1 (phosphatidylinositol transfer protein membrane associated 1)
- PITPNM2 (phosphatidylinositol transfer protein membrane associated 2)
- PITPNM3 (PITPNM family member 3)
- PLA2G10 (phospholipase A2 group X)
- PLA2G12A (phospholipase A2 group XIIA)
- PLA2G12B (phospholipase A2 group XIIB)
- PLA2G15 (phospholipase A2 group XV)
- PLA2G1B (phospholipase A2 group IB)
- PLA2G2A (phospholipase A2 group IIA)
- PLA2G2C (phospholipase A2 group IIC)
- PLA2G2D (phospholipase A2 group IID)
- PLA2G2E (phospholipase A2 group IIE)
- PLA2G2F (phospholipase A2 group IIF)
- PLA2G3 (phospholipase A2 group III)
- PLA2G4A (phospholipase A2 group IVA)
- PLA2G4B (phospholipase A2 group IVB)
- PLA2G4C (phospholipase A2 group IVC)
- PLA2G4D (phospholipase A2 group IVD)
- PLA2G4E (phospholipase A2 group IVE)
- PLA2G4F (phospholipase A2 group IVF)
- PLA2G5 (phospholipase A2 group V)
- PLA2G6 (phospholipase A2 group VI)
- PLB1 (phospholipase B1)
- PLCD3 (phospholipase C delta 3)
- PLD1 (phospholipase D1)
- PLD2 (phospholipase D2)
- PLD3 (phospholipase D family member 3)
- PLD4 (phospholipase D family member 4)
- PLD6 (phospholipase D family member 6)
- PLSCR1 (phospholipid scramblase 1)
- PLSCR2 (phospholipid scramblase 2)
- PLSCR3 (phospholipid scramblase 3)
- PLSCR4 (phospholipid scramblase 4)
- PLSCR5 (phospholipid scramblase family member 5)
- PLTP (phospholipid transfer protein)
- PNPLA6 (patatin like domain 6, lysophospholipase)
- PTDSS1 (phosphatidylserine synthase 1)
- SCGB1A1 (secretoglobin family 1A member 1)
- SGMS1 (sphingomyelin synthase 1)
- SGMS2 (sphingomyelin synthase 2)
